Organism: Homo sapiens
Source: miEAA, GO Annotations indirect mature

microRNAs (204):
hsa-miR-103a-3p, hsa-miR-106a-5p, hsa-miR-106b-5p, hsa-miR-1227-3p, hsa-miR-1229-3p, hsa-miR-124-3p, hsa-miR-1251-3p, hsa-miR-125a-5p, hsa-miR-126-5p, hsa-miR-1273h-5p, hsa-miR-128-3p, hsa-miR-129-5p, hsa-miR-1299, hsa-miR-1301-3p, hsa-miR-130b-3p, hsa-miR-130b-5p, hsa-miR-133a-5p, hsa-miR-136-5p, hsa-miR-138-5p, hsa-miR-149-3p, hsa-miR-152-5p, hsa-miR-155-5p, hsa-miR-15a-5p, hsa-miR-15b-5p, hsa-miR-16-5p,
hsa-miR-17-3p, hsa-miR-17-5p, hsa-miR-181a-5p, hsa-miR-181b-5p, hsa-miR-181c-5p, hsa-miR-181d-5p, hsa-miR-182-3p, hsa-miR-182-5p, hsa-miR-183-5p, hsa-miR-186-5p, hsa-miR-187-3p, hsa-miR-187-5p, hsa-miR-195-5p, hsa-miR-19b-3p, hsa-miR-200a-3p, hsa-miR-20a-5p, hsa-miR-20b-5p, hsa-miR-21-3p, hsa-miR-210-3p, hsa-miR-2117, hsa-miR-216b-3p, hsa-miR-218-5p, hsa-miR-22-3p, hsa-miR-221-3p, hsa-miR-222-3p,
hsa-miR-222-5p, hsa-miR-223-3p, hsa-miR-24-3p, hsa-miR-27a-3p, hsa-miR-29a-3p, hsa-miR-29c-3p, hsa-miR-302b-5p, hsa-miR-302d-5p, hsa-miR-3074-5p, hsa-miR-30a-5p, hsa-miR-30b-3p, hsa-miR-30b-5p, hsa-miR-30c-1-3p, hsa-miR-30c-2-3p, hsa-miR-30c-5p, hsa-miR-30d-5p, hsa-miR-30e-5p, hsa-miR-3158-5p, hsa-miR-3183, hsa-miR-3185, hsa-miR-32-5p, hsa-miR-320a-3p, hsa-miR-320b, hsa-miR-320c, hsa-miR-320d,
hsa-miR-339-5p, hsa-miR-342-3p, hsa-miR-342-5p, hsa-miR-34a-5p, hsa-miR-3609, hsa-miR-361-5p, hsa-miR-3622a-3p, hsa-miR-3622b-3p, hsa-miR-3664-3p, hsa-miR-3689a-3p, hsa-miR-3689b-3p, hsa-miR-3689c, hsa-miR-375-3p, hsa-miR-3925-5p, hsa-miR-3929, hsa-miR-421, hsa-miR-424-5p, hsa-miR-4252, hsa-miR-4269, hsa-miR-4284, hsa-miR-4429, hsa-miR-4468, hsa-miR-4478, hsa-miR-4490, hsa-miR-450a-5p,
hsa-miR-4514, hsa-miR-4524a-3p, hsa-miR-4524a-5p, hsa-miR-4524b-5p, hsa-miR-4651, hsa-miR-4664-5p, hsa-miR-4666a-5p, hsa-miR-4670-5p, hsa-miR-4692, hsa-miR-4697-3p, hsa-miR-4705, hsa-miR-4722-3p, hsa-miR-4723-3p, hsa-miR-4728-5p, hsa-miR-4733-5p, hsa-miR-4737, hsa-miR-4738-3p, hsa-miR-4742-5p, hsa-miR-4747-5p, hsa-miR-4753-3p, hsa-miR-4773, hsa-miR-4790-3p, hsa-miR-4795-3p, hsa-miR-4796-3p, hsa-miR-485-5p,
hsa-miR-490-3p, hsa-miR-494-3p, hsa-miR-497-5p, hsa-miR-502-5p, hsa-miR-503-5p, hsa-miR-5047, hsa-miR-505-3p, hsa-miR-5089-3p, hsa-miR-5196-5p, hsa-miR-519d-3p, hsa-miR-526b-3p, hsa-miR-545-5p, hsa-miR-548ah-5p, hsa-miR-548v, hsa-miR-5580-3p, hsa-miR-5583-3p, hsa-miR-5585-3p, hsa-miR-5700, hsa-miR-586, hsa-miR-590-3p, hsa-miR-597-3p, hsa-miR-6070, hsa-miR-6079, hsa-miR-608, hsa-miR-6128,
hsa-miR-6131, hsa-miR-627-5p, hsa-miR-636, hsa-miR-646, hsa-miR-6507-5p, hsa-miR-656-3p, hsa-miR-665, hsa-miR-6715b-5p, hsa-miR-6727-3p, hsa-miR-6729-3p, hsa-miR-6737-5p, hsa-miR-6742-5p, hsa-miR-6747-3p, hsa-miR-6747-5p, hsa-miR-6758-3p, hsa-miR-6769b-3p, hsa-miR-6779-5p, hsa-miR-6780a-5p, hsa-miR-6785-5p, hsa-miR-6788-5p, hsa-miR-6799-5p, hsa-miR-6809-3p, hsa-miR-6812-5p, hsa-miR-6819-5p, hsa-miR-6821-3p,
hsa-miR-6838-5p, hsa-miR-6856-3p, hsa-miR-6871-5p, hsa-miR-6883-5p, hsa-miR-6884-5p, hsa-miR-6895-3p, hsa-miR-7-1-3p, hsa-miR-7-2-3p, hsa-miR-7-5p, hsa-miR-7106-5p, hsa-miR-7111-3p, hsa-miR-769-5p, hsa-miR-7851-3p, hsa-miR-7977, hsa-miR-802, hsa-miR-875-3p, hsa-miR-877-3p, hsa-miR-887-5p, hsa-miR-889-3p, hsa-miR-890, hsa-miR-9-3p, hsa-miR-9-5p, hsa-miR-924, hsa-miR-92a-2-5p, hsa-miR-92a-3p,
hsa-miR-92b-3p, hsa-miR-93-5p, hsa-miR-935, hsa-miR-95-5p

microRNA set: positive regulation of isotype switching (GO:0045830)
